Transcription factor: POU5F1 (POU class 5 homeobox 1)
Species: Homo sapiens
Database: ChEA3 tissue library, urinary
Content: genes co-expressed with the factor in samples of this tissue

Co-expressed genes (300):
GUCA1A, VRTN, CACNG7, ZSCAN10, SLC7A3, NANOGP8, RP11-277E18.2, DPPA5, DNMT3B, USP44, OPTC, NLGN4X, CNMD, CRIPTO, PHC1, L1TD1, ZFP42, CYP2A13, UCMA, TRIM71, RP11-640N20.6, C1orf94, CCDC63, CPNE9, C13orf42,
FAM131B, TERF1, FGFBP3, LIN28A, AASS, DPPA4, GABRA5, POLR3G, LRAT, CRABP1, HES3, PLA2G3, SOX2, SYNDIG1L, GRPR, NR6A1, C19orf84, PMEL, CFAP95, GABRB3, CTD-2537I9.19, RIT2, TUNAR, ANOS1, IGSF1,
NKAIN1, RP11-359E7.3, PTPRZ1, RP5-1155K23.4, FOXH1, SEPHS1, LRRN1, LHFPL1, HCN4, RPL39L, CRYBA4, CTD-2561J22.3, GET1P1, GPC4, LRRK1, TMEM132B, TMEM151B, SALL2, HAPLN4, CRYGEP, GPR176, RND2, GRID2, CHGA, HLA-DPA3,
FEZF1, GPR139, HSP90AB1, UGP2, GYG2, CENPVL1, RP11-141O19.1, OTX2, C5orf47, KRTAP13-4, SYT6, NAP1L3, RP11-320A16.1, GH2, PABPC1L2B, M1AP, CAMKV, GLT1D1, AP1S2, RP11-547M24.1, PCYT1B, RP11-350D17.3, BNIP3P9, FOXA3, RP11-114H24.2,
VN1R46P, DPPA3, APELA, HNRNPA1, VASH2, PROKR1, CUZD1, PRDM14, CYP2S1, MTA3, ADD2, OR52A1, STK26, NLN, SLC2A3, HTR1A, ATP1A2, GARIN1B, TAFA4, PTPN5, MEGF10, ECEL1P2, PKIB, UNC5D, PDZD4,
HHLA1, RP11-486M3.3, GLS2, PPM1J, ANO10, SINHCAF, MSANTD3-TMEFF1, ABHD12B, CCKBR, CTPS2, PLAAT5, CCDC172, OR52N2, DAZL, ACTN3, RP11-240B13.2, CALN1, GPR19, GPM6B, RBPMS2, RP11-168P6.2, CRYGB, INPP5F, EIF4E1B, B3GNT7,
IGLON5, CATSPER4, TEX13B, HSPE1-MOB4, RNASEH1P1, TESMIN, PDYN, SNRPN, RIMS3, DPPA2, FKBP1B, VAT1L, IGSF21, TENT5B, LCK, PHC1P1, ZDHHC22, DPYSL3, AKAP14, MOB4, RLN3, ECEL1P1, JPH4, ZIC3, EQTN,
NANOGP2, SPATA31A6, IDO1, GTF2E1, CCNG1, CYP26A1, TNFSF11, HTR3A, CDX4, EIF2AK4, ZNF649, PAICSP7, IGF2BP3, RP11-478C6.5, OR7E5P, RMI2, GDPD2, RAB39B, NFE2L3, SALL4, CLDN6, CRYBB1, PSIP1, LRRC37A12P, ETV3L,
GCNT2, OLFM2, TMEM132D, CD24, PRB3, PYDC1, CENPH, LRIG1, SEPTIN3, TNFRSF8, NAP1L2, CEBPZ, SCGB3A2, SOX3, NDUFAF7, PROKR2, TMEM121B, RP11-554D14.2, NELL2, CHRNA9, TSGA10IP, CDCA7L, CCNB1IP1, GFPT2, AC072052.7,
PPIAP14, SLC27A6, KIF5A, SYN3, MSH2, RPL7P20, GFY, PLP1, FNDC7, PAK1, RAB3C, KLHL7, SFRP1, RP11-78F17.3, FAM209B, RAD1P2, TDRP, MSX2P1, NUDCD1, RP11-359H3.1, SCG3, NKX1-2, GRIA4, CTD-2207O23.12, MFGE8,
SLC16A1, MEIOB, FXYD7, NPIPA2, BUB1B, CCDC92B, SELENOV, CST11, AGPAT5, MAGEB17, AZGP1P2, ZC4H2, CA11, PPP1CC, PAPSS1, TPTE2P4, RRAS2, GJA1, RP11-81H14.4, ZNF589, CTSV, CACNG5, ZFAND6, ZMAT4, ABCB10P1,
RFPL3, HSD17B4, SCG5, CNKSR2, FZD7, CTD-2195M15.1, CHEK2, NUDT10, HAUS4, SCN4A, SLC25A3P1, RP11-420K14.3, RCOR2, C2orf78, AC084121.17, DNAJB5, RAB33A, PSAT1, MOB3B, RP11-21I4.3, SNURF, WSCD1, SNRPCP6, EPHA1, RP3-365I19.2
